Transcription factor: DNTTIP1 (deoxynucleotidyltransferase terminal interacting protein 1)
Species: Homo sapiens
Database: ChEA3 tissue library, prostate
Content: genes co-expressed with the factor in samples of this tissue

Co-expressed genes (300):
EIF6, TMED1, ADRM1, MST1R, TPD52L2, C11orf68, CTNNBL1, CAPN2, YJU2, RTF2, PTTG1IP, SAP30BP, STX1A, MANBAL, ZFPL1, GPR39, SNX8, DRAP1, CHRAC1, RAE1, ITGA3, PSMB7, TFPT, SLX9, ITPKA,
MMP17, GPR108, RGS19, MAF1, HSPBP1, FRMD5, UBE2Z, NRBP1, PRMT1, FAM241B, RBM42, TARBP2, ZFYVE1, IDH3B, PLIN3, MED10, FGD1, TOMM34, LLNLR-271C9.1, ZNF622, EPHA2, CPNE1, MSANTD3, FNTB, BCAR3,
TRIM47, PRDX5, DCAF15, SPAG4, AIFM2, NAGS, SRP68, SUMO3, BCL2L1, HROB, OPRL1, NT5C, PKM, NAT9, NRBF2, TNFRSF12A, LENG1, TRIP10, NXT1, COMMD5, CDC37, NOC4L, GRN, APP, DDX27,
CARD19, FTSJ3, ADGRE5, PPP6R1, LY6E, GIPC1, DDX41, GTF2F1, IKBKG, MYDGF, OSER1, EXOC2, ARMC7, PUF60, AGPAT2, FZD2, RAB5IF, ITPA, ICAM1, UBXN1, SHARPIN, RPS6KA4, SAE1, OPN3, NOSIP,
RAB34, DUS3L, RNF25, CDK5RAP1, YWHAB, CCDC102A, GET3, DDX39A, XAB2, DKK1, RPL8, UBALD2, ST3GAL4, EIF3G, PPP4C, SLC10A3, RABAC1, WDR46, CDCP1, TRMT6, ACD, CDC34, TCEA2, BAD, PIGU,
CHMP4B, GGA3, HCCS, SDC4, APOBEC3C, MYEOV, JMJD6, BCL2L12, FLII, AIP, RP11-100G15.7, AP2M1, GPKOW, PFN1, TRIM9, PRPF31, PNPLA6, PSMA7, TWF2, S100A16, ELF4, PIGT, HMGA1, EXOSC4, PYGL,
ERGIC3, RRP36, WFDC10B, SART1, USP39, DHX38, YWHAH, HGS, PPP1CA, PSMD2, YIF1A, GTF3C5, KAT5, CDCA4, ABCC3, TACO1, THOC6, HOXB9, ETV5, SNRPB, TNIP2, ZNF787, VKORC1, IER3, PIH1D1,
DNAJC9, KCNK5, NFKBIE, YKT6, TRIM25, SIRT6, DPAGT1, COTL1, MAPKAPK2, NOB1, EMC7, RAD23A, TOR4A, NUBP1, KRT86, SMYD5, SLC29A1, CDC25B, CTSZ, PAF1, PLAU, TAGLN2, GTF2H4, VDAC2, MYL12B,
CTB-50L17.10, HTATIP2, RCE1, SLC16A3, UBTD1, FIBCD1, ACSS2, PLP2, FAM32A, SIPA1L1, UBE2M, ACTR5, NELFE, SCG5, EHD4, EMC8, PCGF1, ARPC1B, SPIRE1, DERL1, CYRIB, TUBA1C, SNRPB2, CLTB, MUS81,
EXOSC5, TNIP1, DAPK3, MGAT5B, PFDN2, PCIF1, FADD, ABT1, SPINDOC, SLC25A43, NUP85, IL11, RTRAF, DCAF4, CTSA, LRFN4, EIPR1, PDGFB, HTRA2, OSGIN2, SLC38A12, CTNNAL1, PSMC4, MAFG, TIMM44,
PIP4P1, MROH6, ZNF212, MMD, RNF114, FSCN1, ADK, ZNF653, ZFYVE19, UQCRC1, SLC52A2, DDA1, PHF19, TOP1MT, SULF2, ARHGEF18, EXT1, TFDP1, METTL4, LRRC59, PSEN1, SLC20A1, CGRRF1, CLINT1, GALNT6,
PATL1, NPEPL1, ATXN7L3, BUD13, AATF, STX4, NELFB, ANKS6, GRB2, STOML2, TPBG, CLIC1, DAXX, POLD1, ZNF581, TM9SF4, PDRG1, SCRN1, BABAM1, RPP21, TRPC4AP, EDEM2, H3-3B, ANXA7, SMOX
